Organism: Mus musculus
Source: miEAA, miRWalk GO mature

microRNAs (8):
mmu-miR-149-5p, mmu-miR-222-3p, mmu-miR-31-5p, mmu-miR-221-3p, mmu-miR-155-5p, mmu-miR-30e-5p, mmu-miR-494-3p, mmu-miR-184-3p

microRNA set: GO0019955 cytokine binding
